# renal water homeostasis (GO:0003091)

Organism: Mus musculus
Source: miEAA, GO Annotations indirect mature

microRNAs (35):
mmu-miR-1195, mmu-miR-128-3p, mmu-miR-133a-3p, mmu-miR-17-5p, mmu-miR-181a-5p, mmu-miR-182-5p, mmu-miR-185-5p, mmu-miR-1960, mmu-miR-1a-3p, mmu-miR-206-3p, mmu-miR-207, mmu-miR-24-3p, mmu-miR-290a-5p, mmu-miR-292a-5p, mmu-miR-3064-5p, mmu-miR-3085-3p, mmu-miR-3089-5p, mmu-miR-3093-3p, mmu-miR-30e-5p, mmu-miR-329-3p, mmu-miR-3473a, mmu-miR-362-3p, mmu-miR-466a-3p, mmu-miR-466d-5p, mmu-miR-466f-3p,
mmu-miR-466h-3p, mmu-miR-466i-3p, mmu-miR-466i-5p, mmu-miR-466k, mmu-miR-466l-5p, mmu-miR-466m-3p, mmu-miR-466o-3p, mmu-miR-706, mmu-miR-882, mmu-miR-9-5p
